Organism: Homo sapiens
Source: Enrichr library Rare Diseases AutoRIF ARCHS4 Predictions
Set type: genes associated with a disease
Resource: https://amp.pharm.mssm.edu/geneshot/

Genes (200):
CTDSP1 AP5B1 IL13RA1 IRF1 MSC ARHGAP45 TNFRSF1B TNIP1 IRF7 GK SLAMF7 NUCB1 LYN LAP3 EMILIN2 GPSM3 NCKAP1L ADAM8 CEBPB EFHD2 PIK3AP1 STX11 NLRC5 ZC3H12A ARHGAP30
SLC7A7 CD14 LILRB1 FCGRT ARRB2 TRAF1 ARAP1 IL6R C1QC AMPD3 LAPTM5 MAPKAPK2 TNFAIP2 FURIN THEMIS2 IRF5 SPI1 PIM3 HLA-A SELENOP ADORA2A CD68 AQP9 TAP1 GAK
TBC1D2B SLC43A2 TYMP WAS NCF1C ARHGAP4 BCL3 SBNO2 STK40 EPSTI1 ICAM1 STXBP2 CFB EHBP1L1 PILRA ACSL1 LILRB4 CD163 DTX3L OAS1 C1RL PRKCD TFEB NFKB2 GNAI2
PSAP PLEKHO2 RASSF5 C2 GAA LCP2 LITAF TEP1 IRF9 TMBIM1 PPM1M GBP2 OAS2 NCF1 TYROBP IFI30 LILRB2 STAT6 SERPINA1 SUSD6 CYBA TLR2 HLA-E CYTH4 SH3BP1
SIGLEC1 PARP12 FCER1G NINJ1 NFKBIE RHOG WIPF1 SMAP2 PARP14 HLA-DRB1 SUN2 MAN2B1 CTSS SECTM1 ARHGAP27 RPS6KA1 EHD1 KCNQ1 TPP1 TYK2 PARP10 NOD2 PTPN6 CYP27A1 ITGAX
RAPGEF1 ANXA11 SIGLEC9 UNC93B1 HLA-B FMNL1 MX2 SLC15A3 SIRPA ADA2 MOB3C PIK3R5 IL10RA APOL6 TICAM1 CCR1 STAT5A TMEM127 PLAUR NCF2 LSP1 OSCAR CD274 RNF19B LGALS9
CD53 MGAT1 CXCL16 HELZ2 NADK KLF13 TOM1 APOL3 APOBR GRN GRAMD1A SIPA1 CCR5 RELB IL4R LRP10 LILRB3 TGFB1 RIN3 IFNGR2 TRIM25 GRK2 GPR84 MYO9B KHNYN
MYO1G LCP1 CD40 DHX58 C3AR1 ALOX5 CD4 CSK GMIP HCK NFKB1 CTSZ OGFR CYTH1 CTSH PPP1R18 ELL SQOR VASP NPL MVP TCIRG1 TNFRSF14 HCLS1 ELF4

Set: Cryoglobulinemia
